Organism: Schizosaccharomyces pombe
Source: PomBase single-locus phenotype annotations

Genes whose perturbation gives this phenotype (1):
- mei4 (DNA-binding forkhead transcription factor, meiotic Mei4): mei4delta (deletion, Western blot assay) PMID:17804800

Phenotype: decreased RNA level during meiosis I
A cell phenotype in which the amount of RNA measured in a cell is lower than normal during the first meiotic nuclear division. Total RNA or a specific RNA may be affected.
Identifier: FYPO:0004937
Synonyms: decreased RNA level during first meiotic nuclear division; decreased transcript level during meiosis I; reduced RNA level during meiosis I
Parent terms: is a decreased RNA level during meiosis
